GO term: ISWI-type complex
Species: Macaca mulatta
Database: Gene Ontology annotations
Description: Any nuclear protein complex that contains an ATPase subunit of the imitation switch (ISWI) family. ISWI ATPases are involved in assembling chromatin and in sliding and spacing nucleosomes to regulate transcription of nuclear RNA polymerases I, II, and III and also DNA replication, recombination and repair.
Identifier: GO:0031010
Parent terms: is a SWI/SNF superfamily-type complex
Child terms with annotated genes: CHRAC (3); NURF complex (6); ACF complex (2); RSF complex (2); WICH complex (2); NoRC complex (2); CERF complex (4)
Aspect: cellular component
Evidence codes: IEA electronic annotation

Genes annotated directly: part of, IEA (5):
CECR2, LOC697938, RBBP4, RBBP7, SMARCA5

Further genes annotated to more specific terms (11):
BACC1, BAZ1A, BAZ1B, BAZ2A, BPTF, CHRAC1, HMGXB4, LUZP1, POLE3, RSF1, SMARCA1
